Organism: Homo sapiens
Source: Harmonizome dataset COMPARTMENTS Curated Protein Localization Evidence Scores
Set type: cellular component
Association: protein-cellular component associations by integrating evidence from manual literature curation
Measurement: association by literature curation

Genes (8):
- FGG (fibrinogen gamma chain)
- FGA (fibrinogen alpha chain)
- FGB (fibrinogen beta chain)
- FN1 (fibronectin 1)
- SERPINF2 (serpin family F member 2)
- FGL1 (fibrinogen like 1)
- FGL2 (fibrinogen like 2)
- THBS1 (thrombospondin 1)

Gene list: fibrinogen complex
A highly soluble, elongated protein complex found in blood plasma and involved in clot formation. It is converted into fibrin monomer by the action of thrombin. In the mouse, fibrinogen is a hexamer, 46 nm long and 9 nm maximal diameter, containing two sets of nonidentical chains (alpha, beta, and gamma) linked together by disulfide bonds. (Gene Ontology, GO_0005577)
